cutaneous porphyria
Drosophila melanogaster, Alliance of Genome Resources disease annotations

An autosomal recessive porphyria that is due to a deficiency of UROPORPHYRINOGEN III SYNTHASE in the BONE MARROW; also known as congenital erythropoietic porphyria. This disease is characterized by SPLENOMEGALY; ANEMIA; photosensitivity; cutaneous lesions; accumulation of hydroxymethylbilane; and increased excretion of UROPORPHYRINS and COPROPORPHYRINS.

Identifier: DOID:13271
Synonyms: CEP; congenital erythropoietic porphyria; deficiency of uroporphyrinogen III synthase; Erythropoietic Porphyrias; Gunther's Disease; Gunther Disease
Parent terms: is a porphyria; is a Genetic Skin Diseases
Evidence codes: IEA electronic annotation

Associated genes (4):
- Uros2 (Uroporphyrinogen III synthase 2): implicated via orthology, IEA based on UROS (Hsa), Uros (Rno); IEA based on UROS (Hsa), Uros (Mmu)
- Alas (Aminolevulinate synthase): implicated via orthology, IEA based on ALAS2 (Hsa)
- Uros1 (Uroporphyrinogen III synthase 1): implicated via orthology, IEA based on UROS (Hsa), Uros (Rno); IEA based on UROS (Hsa), Uros (Mmu)
- FeCH (Ferrochelatase): implicated via orthology, IEA based on FECH (Hsa)
